PMC5086093 F7
Homo sapiens, Enrichr library PFOCR Pathways 2023

Study: PMC5086093
Set type: genes read from a pathway figure of a published paper
Resource: https://pfocr.wikipathways.org/

Genes (9):
C2, DAB1, NEDD4L, PDK1, RHEB, SMAD2, SMAD3, TSC1, TSC2
